GO term: C-C chemokine receptor activity
Species: Canis lupus familiaris
Database: Gene Ontology annotations
Description: Combining with a C-C chemokine and transmitting the signal from one side of the membrane to the other to initiate a change in cell activity. C-C chemokines do not have an amino acid between the first two cysteines of the characteristic four-cysteine motif.
Identifier: GO:0016493
Parent terms: is a chemokine receptor activity
Child terms with annotated genes: C-C motif chemokine 19 receptor activity (1); C-C motif chemokine 21 receptor activity (1)
Aspect: molecular function
Evidence codes: IBA biological aspect of ancestor; IEA electronic annotation; ISS sequence or structural similarity

Genes annotated directly (2):
- CCR5 (C-C motif chemokine receptor 5): enables, IEA; ISS; IBA
- ACKR3 (atypical chemokine receptor 3): enables, IBA

Genes annotated directly: enables, IBA; IEA (10):
- A0A8I3SA57
- ACKR4 (atypical chemokine receptor 4)
- CCRL2 (C-C motif chemokine receptor like 2)
- CX3CR1 (C-X3-C motif chemokine receptor 1)
- CXCR2 (C-X-C motif chemokine receptor 2)
- CXCR3 (C-X-C motif chemokine receptor 3)
- CXCR5 (C-X-C motif chemokine receptor 5)
- CXCR6 (C-X-C motif chemokine receptor 6)
- GPR75 (G protein-coupled receptor 75)
- XCR1 (X-C motif chemokine receptor 1)

Genes annotated directly: enables, IEA; IBA (6):
- CCR1 (chemokine (C-C motif) receptor 1)
- CCR10 (C-C motif chemokine receptor 10)
- CCR2 (C-C motif chemokine receptor 2)
- CCR3 (C-C motif chemokine receptor 3)
- CCR4 (C-C motif chemokine receptor 4)
- CCR6 (C-C motif chemokine receptor 6)

Genes annotated directly: enables, IEA (10):
CCR7, CCR9, RXFP3, BDKRB1, CXCR4, LOC111093726, AGTR1, GPR25, BDKRB2, AGTR2
